Organism: Homo sapiens
Source: Enrichr library DisGeNET
Set type: genes associated with a disease
Resource: https://www.disgenet.org

Genes (442):
PQBP1, OGT, MIR449C, ATG3, DLL4, APOB, PPARGC1A, TNF, PNPLA6, FADS2, XPR1, PCSK9, KLF15, NCOA3, NUS1, CPT1B, CRP, DGAT1, CXCL10, CEBPA, ZGPAT, ATP7B, TFRC, BMS1, MIR130A,
LPL, SOD1, APRT, HTR2A, MYC, PSME3, SAA1, NPC1, CHPT1, ATF4, LPAR2, LEPR, PNPLA2, CWF19L1, TGFB1, MIR148B, FABP1, FUNDC2, ERN1, ACACA, MOGAT2, TNFRSF1A, FAS, MC4R, PEX1,
ENO2, SGSM3, APPL2, FFAR1, PLIN2, CPT1A, MIR296, FAT1, HM13, PLIN1, ALDH2, INSIG1, GPD1L, F2R, APOC4, RNU6-392P, HSPA5, LIPE, STAT3, HPS1, KLF6, ABCA1, AGTR1, ANXA6, BAMBI,
CREB1, RBP4, APOE, VEGFA, EIF2AK3, BHMT, LINC01194, IL6ST, REG3G, NR1D1, MAP2K1, MTTP, TBL1X, CEBPB, HAVCR2, HNF1A, IFNA1, USP18, SIK2, MIR183, PPARD, NRG4, LOC102724560, CYCS, LCN2,
TBL1XR1, GPAM, FAM3B, SREBF1, ENPP1, NR1I2, GLP1R, SLC17A5, SP1, F2, NR0B1, PSMA5, SLC27A4, MLXIPL, AHSG, MMP9, GGTLC3, CAT, TXN, PPARG, PTMA, SRA1, CYP2E1, CA3, TBL1Y,
HFE, SLC25A13, GOT2, LATS2, MIR34A, HYCC1, MAP3K8, LGALS1, RIPK3, HP, MTHFR, MT1B, BSCL2, EBP, SLC13A5, ALB, NGF, DUSP9, RELA, MIR542, ADIPOR2, RARA, PSMD10, CMAS, SAA@,
NEIL1, ANGPT1, MIR122, INS, NR2C2, MSRA, ANGPTL3, SLC22A8, OTC, FFAR4, NR3C2, IL1A, GLRX, STS, DAPK3, MIR139, ABHD5, POC1A, AMPD1, GFER, IFNL3, ACSL5, KRT18, PIK3CB, MIR503,
CNBP, CBS, TCF7L2, GGTLC1, ACVR2B, COL3A1, SGMS2, CNTF, FETUB, FASN, TRAF3, FOXO1, MIR219A1, RETN, SELE, IL1B, HADHB, GGTLC5P, ATG7, INSR, APOC1, AMPD2, THEM5, SIRT6, DPP4,
ADIPOQ, POMC, SHBG, LDLR, CPS1, CCR2, ABCC3, MAP2K7, ELANE, SIRT1, PIK3CD, MIR134, FGF21, MAPK9, DNASE2, FIS1, LCOR, HSF1, HGF, ACOT9, CHUK, MIR17, GGT2P, NFE2L2, MIR15B,
AHR, CD36, MIR150, EIF2S1, HMOX1, GABPA, ADRB2, AGPAT1, HADHA, MFN2, LARP1BP2, PLAU, RAB40B, AKT2, IKBKG, MAPK3, ADRB3, NREP, SFRP5, IL18, KHK, PEMT, OPA1, ITGA1, STAM,
EPAS1, CETP, PRKAA1, PIK3CA, MIR10B, HSD11B1, CYP4F3, GDNF, LYPLAL1, APPL1, FOXO3, MSTN, IL6, PPP1R3B, BECN1, IL13RA2, SIRT7, SERPINA1, NAMPT, LRPPRC, PDZK1, PAEP, ACE2, GGT1, CXCL8,
PRMT3, EPO, UCP2, G6PC1, SCD, APOA5, AP3B1, ANGPTL4, CYP1B1, NPC1L1, ST8SIA4, MIR410, SERPINA6, LOC102724197, CIDEC, FPR1, PRKAA2, CCL2, TIPARP, MAPK8, ADIPOR1, ACLY, CYP2B6, XBP1, DNMT1,
ACACB, LPIN1, NLRP3, HNRNPA1, GH1, NR1H4, ATF3, EGR1, STEAP4, ATRX, DHRS7, NR0B2, CAPN2, PIN1, MALAT1, SORT1, ERLIN1, AGPAT2, FOXA1, PAQR3, AR, GPR119, HNF4A, IKBKB, MAP3K7,
CREG1, PCK2, PLTP, APOD, TFAM, PNPLA3, GLB1, TM6SF2, BDNF, NRIP1, GHRL, CERS6, AHCY, GPX1, MAP3K5, NQO1, STAB2, MIF, IL10, DDIT3, CXCR2, DDAH1, MIR384, HAS3, GGTLC4P,
IGF1, DHDDS, KDR, GC, UGT1A, CASP3, PON1, CLOCK, GCKR, CD44, HHEX, GIP, MIR197, LRP6, CTF1, TLR4, G0S2, SERPINE1, MAS1, PRKAB1, FSTL3, HSP90B2P, MET, MEN1, NCAN,
CYP3A4, TF, SESN3, ADIPQTL3, NR1H3, GPX4, CNDP2, TM7SF2, MIR24-1, APOC3, LECT2, FGF19, NFKB1, PIK3CG, BIRC3, CYP19A1, MIR192, GPT, ATP5IF1, PDC, HNRNPA1P10, GNE, SUOX, LGALS3, GCK,
HMGB1, IFNA13, ACOX1, APOA1, EGFR, PTEN, MAT1A, RNU1-1, SIRT3, IRF3, LEP, SOD2, CCND1, MIR154, SUGP1, CCAR2, IL32, CMKLR1, HDAC3, TRPV1, SLC2A2, ABCC2, IFNA2, HILPDA, SPP1,
IL17A, TXNIP, ADK, MBTPS1, CYP7B1, DGAT2, KLF11, CXCR4, SPINK1, PPARA, NOCT, SCP2, CTSB, CASP8, PTGS2, VLDLR, MIR33A

Set: Fatty Liver
